Organism: Candida parapsilosis CDC317
Source: Gene Ontology annotations
Aspect: biological process
Evidence codes: IEA electronic annotation

Genes annotated directly (1):
- GPD1 (glycerol-3-phosphate dehydrogenase (NAD(+))): acts upstream of or within, IEA

GO term: glycerol biosynthetic process
The chemical reactions and pathways resulting in the formation of glycerol, 1,2,3-propanetriol, a sweet, hygroscopic, viscous liquid, widely distributed in nature as a constituent of many lipids.
Identifier: GO:0006114
Synonyms: glycerol anabolism; glycerol biosynthesis; glycerol formation; glycerol synthesis
Parent terms: is a glycerol metabolic process; is a alditol biosynthetic process
